Organism: Homo sapiens
Source: miEAA, GO Annotations indirect mature

microRNAs (10):
- hsa-miR-10b-5p
- hsa-miR-1180-3p
- hsa-miR-148b-3p
- hsa-miR-26b-5p
- hsa-miR-3196
- hsa-miR-324-5p
- hsa-miR-335-5p
- hsa-miR-484
- hsa-miR-744-5p
- hsa-miR-9-5p

microRNA set: muscle cell fate commitment (GO:0042693)
